# fascia

Organism: Homo sapiens
Source: Harmonizome dataset TISSUES Text-mining Tissue Protein Expression Evidence Scores
Set type: tissue
Association: protein-tissue associations from automated text-mining of biomedical literature
Measurement: association by text-mining

A sheet of connective tissue covering or binding together body structures as muscles. (BRENDA Tissue and Enzyme Source Ontology, BTO_0002930)

Genes (201):
TBPL1, PATE1, ABRA, MYRF, ZC3H12D, TTC24, LAX1, ZNF135, IRAK1BP1, APOLD1, NOTCH1, ADAMTS14, TTC1, CA4, SHC4, KLK3, CCNF, ALKBH1, MSLNL, CD34, COL1A2, LRRC17, MMP2, A1BG, TGFB1,
FGF2, POSTN, TEX15, PTCH1, UBA52, CD68, ZXDC, FN1, MMP14, ITGA2, DNPH1, SAMD8, HHAT, CRP, ACVR1, IRX6, MMP1, CCT7, PDPN, EFEMP1, SIRPA, TIMP2, IKZF3, ABCD4, FGF11,
DCN, LOXL1, HSF4, ADAMTS16, PRG4, ALB, LUZP4, IL1RAPL1, PXT1, INS, CST5, MMP16, CAMP, RDH11, MMP13, MED19, MIR130B, CD6, SCN10A, FBLN1, MB, PPT1, HBA2, TFG, PDGFB,
TMX1, KRT20, COL8A1, BMP2K, ADAM12, MBD5, ANGPTL1, HBA1, FOXO4, RPE, TIMP1, SPEN, TGFB3, TRPC4AP, TUBE1, CGA, COL5A2, MMP9, GDF10, ACRBP, PGRMC1, SERPINB3, MYL6, TSPO, EFEMP2,
FCF1, PHLDA2, FAM120A, FGF7, BGN, CLEC4A, PID1, NAGS, IGFBP6, QPRT, ZBTB32, HAAO, DOCK8, CCDC34, ALDH1A1, FBL, FBLN5, HMGA2, SAMM50, SCRT1, SLC7A4, OPRL1, MCM5, MFF, COL1A1,
ATG4C, TGFB2, VCL, SS18, NDUFB8, TEF, CALCA, BCAT2, ITGAD, SNRPA, PDE5A, PCNA, BMP8B, THEM4, ESR1, MALL, KRT7, FBLL1, UBE2K, NCF4, BCAT1, MID2, VAV3, CNTN1, FSTL3,
WRNIP1, STK10, GLS2, LOX, XDH, JUP, WASF3, JPT1, COCH, GLUD2, LSP1, KNL1, NCOA1, PGR, GREM1, FBN1, BMP7, BMP6, DSP, AAAS, MIB1, FGD1, ADGRV1, PTGS1, PIK3C2A,
SLC25A19, TADA3, CDK11A, GLB1, MEOX2, NCS1, COL5A3, SATB2, MMP19, ZIC1, ACTG2, MITF, P4HTM, MEGF6, ZNF436, OMD, KRT9, F8, GNAS, CDH5, CYS1, TARS1, ZHX2, MYH7, IL1A,
WIPF2
